Organism: Homo sapiens
Source: Harmonizome dataset GO Biological Process Annotations 2015 (part 3 of 3)
Set type: biological process

Genes, continued:
COL4A1, PAX3, SPOPL, ZNF618, NFKB2, CD74, KAT5, LSM1, ACR, DHDDS, SOHLH1, CARM1, ELOA2, PIGU, DMRTB1, CCNT2, MED28, RRN3, SOCS3, USP16, ZNF524, ZNF316, SDHAF2, NDNF, IL15,
DSTYK, POLE, RPSA, TTF2, RBM15B, RAB40C, ZNF444, FERD3L, KDM1A, SKP1, ZFP36, ZNF710, RPL37A, TTC5, NPAS2, CLSPN, BCOR, HES3, PRKCA, MYSM1, HOXC4, NR0B2, MRPS23, DAP3, TRMT10C,
TUBB2A, TRIM29, HMBOX1, GATA1, MED16, MED17, BARHL1, DMAP1, TFB2M, KMT5B, TCEA2, PTPRU, CBLC, SEC61G, PDCL3, PES1, REST, SRP19, ZNF322, SAFB, SPRR3, DNASE2, SRSF9, PPP1R8, CTDP1,
ADAMTS1, MMP16, C2, UVRAG, CWH43, SELENOT, CPS1, RRP1B, TOR4A, PRCP, RPP38, TMPRSS11D, NUAK2, REXO2, HABP4, SPOCD1, RPS3, SETX, NLN, SRRT, UBE2D2, GDF2, BRDT, MCRS1, BIRC8,
ID2, UST, CDC37L1, SPATA22, TMPRSS13, GALNT6, IL18, PNRC2, LATS2, SF3B6, RPS27, METTL17, TAF11, CELA3B, ZNF211, ZNF605, PRSS36, USP17L3, NR3C2, SNUPN, MRPL41, UBAC1, ARNT, NIM1K, ORC2,
DDI2, MCM9, DOLPP1, ALX3, TAF12, UCHL1, ZNF639, CLK1, BMAL1, PGLYRP3, ZSCAN10, MOCS3, BAG4, PRSS48, GLCE, PRMT8, PIF1, PTP4A1, ZNF613, ELL2, POU6F2, ZNF205, NEK6, IPO8, NUP205,
FNIP2, PSME1, DUSP28, MUC13, FBXL6, RPL39L, ZNF83, PTPN3, MED12L, RNH1, DDN, ZNF784, BMP10, DDB1, ABT1, SNRPB, ZNF282, PPWD1, ELF4, PAPSS2, SUV39H2, KLK9, CDC42BPB, PRSS54, RPL7A,
ATG3, B3GALNT1, RIC3, PPP1R3C, HTRA3, DHX57, RPL18A, PUS3, PAN3, CRP, CLTRN, NKX3-2, CFHR1, TRNAU1AP, ADAM20, TRAF4, MMP21, CPA2, BAP1, ADAD2, ZNF800, CLASRP, MRPS2, ZBTB37, CFI,
CPA6, ZNF317, TLR2, RB1CC1, EIF4A3, CPEB1, TGFBR2, TUB, ZNF467, GGH, YES1, TNRC6A, PTMA, RPL35, RPL19, CENPU, POLR3H, ZBTB12, ALKBH5, GALNT11, ZSWIM7, EIF4EBP2, NPL, ZNF354C, GAL3ST4,
PSMB8, LTF, TRUB1, LHX1, CHMP4B, COG2, DYNC2H1, ADPRH, ZSCAN18, ZNF148, ELANE, CAPN9, MBD3L1, ASNS, APOC3, MEI4, PERP, PXYLP1, ZNF875, SNX3, TIMM21, CCL5, ZNF394, PTPN7, APOL6,
ZNF7, RNF11, EPB42, ZNF782, TSC22D1, DNA2, SPSB3, PCGF1, PRDM1, SNRNP35, ADAM15, RCOR1, TRIM31, COL2A1, POLRMT, NOD1, TESK2, EXOSC1, ARGFX, HMGB2, LMX1A, HNF1B, OOEP, FEN1, PCSK4,
IKZF2, ZNF516, IMMP1L, ELP5, XRCC1, TCF20, TMPRSS3, AR, POLR1C, RPS2, UBXN2B, RPL15, PLK1, COPS2, NUP50, KLK12, SSBP3, ADAR, PGR, RUNX1, PCBP1, DPF2, SERPING1, FOXP3, RPP25,
STAT6, PSKH1, GATA5, MAFF, WNT4, SMARCD2, RAB40AL, SDC3, SNAPC1, STK16, ADAMTS10, EPHA1, DPEP1, XYLT1, TYW5, EMG1, PSME3, FLAD1, RIPK3, ZNF573, GADD45A, USP21, DFFB, CELF5, RAG2,
SSB, RUNX2, NSMCE3, CELA2B, PTPN11, QTRT2, GYG1, ZNF768, MORF4L1, RPS11, SLC9A1, ZNF677, MOGS, TOP1, CDK16, PSMA8, ZNF543, BAD, IRF2BP2, FMOD, PCDH12, PDGFRB, RFT1, UAP1, PPIAL4D,
SGK2, RBM8A, MAML3, SUSD4, NDST1, MAP4K5, RTF1, UTP20, PRKAA2, MSC, NCOA7, ZNF836, MED31, DPF3, ZNF765, DPY30, DCAF17, EBF4, RNMT, ZNF726, APOL4, ZNF586, CAVIN4, SPPL2A, STAR,
AKAP17A, ZNF546, CNOT1, NDST4, TENM3, ZNF347, ZNF114, CREB3L3, LMAN1, PTK6, GFPT2, UHMK1, ZNF610, IL6ST, PCOLCE, LPIN1, TLE3, LONRF2, PAX2, POLR1G, COMMD1, USP38, USP15, ZNF443, HNRNPR,
RGR, SPZ1, FUCA1, ID3, EME1, IKZF5, ZNF658, ETV4, EPHB4, SF3A2, FOXD4L4, ZNF165, RAD17, DALRD3, ABI1, RPL26L1, GINS3, MYO3B, PSMB1, DDX6, TSHZ3, TTN, TMX1, FBXO45, CNTN2,
NDST3, AKNA, ZNF687, ROBO1, CNDP1, C7, C5, CASP9, HNRNPA3, HOXB4, ZNF669, RAD51AP1, PRDX3, ZNF624, PGM2, SUPT4H1, NOL9, ATP7A, PTPRF, SERPINE1, ERBB4, KLHL13, TRIP4, TOR2A, GPC4,
TAF2, DNASE2B, PLK4, ZNF675, NSUN5, PRPF38A, ZNF41, TAF7, CHST5, DFFA, EIF3K, PIGM, RRP1, TNF, RPN1, SMARCA2, PRTN3, RBMY1A1, PCSK1N, RBM38, ZNF664, GLB1, HMX3, DPH3, BNIP3,
CXXC1, MRPL28, PSMC2, RBBP4, MOV10, BNC1, PTPN20, PADI4, POLG, TCFL5, RFX8, MRPS9, CAMKK1, PTPRO, DPAGT1, MGRN1, ATG16L1, AFF4, RNASE7, MAPK4, PUF60, TIPARP, TWNK, OMA1, ZC3H12C,
AKAP8, PYGB, DNAJB8, NTMT1, ZEB1, UBE2W, SUPT5H, PIGN, ART1, HM13, INTS7, GATAD2A, ABCF1, RPS6KA2, ZNF461, MMP25, MAPK8, LONP2, PDCD6, DYRK1A, DARS2, LRRFIP1, EXTL2, TMPRSS5, APEX2,
AAAS, FASTKD1, INTS1, ABI2, ZNF730, MASP2, ELOC, AIRE, NEUROD1, ALKBH4, ELF3, PIN4, VCPKMT, B3GALT2, BRCA1, SOCS6, FKTN, NR1H2, TUFM, ERI2, A2M, NLK, COMMD7, PSMB5, TFPI,
OTUB1, CBFB, ZIM2, KLF1, SRRM2, MRPL23, BAHD1, HEMK1, RPS25, ZRSR2, IMP4, CAMKK2, ZNF805, COL9A2, TCF21, ENPP3, HELZ2, TAF4, POM121, F13A1, IGFBP2, CMTR2, ZFYVE26, CASP5, EXD2,
GALNT5, DUSP7, CCNT1, CRNKL1, SMARCC2, USP17L13, KANSL1, HBS1L, CXCR2, TRAM2, DUSP4, METTL2B, PAPLN, HES2, SETD2, RNF181, GTF2A1L, NCAPH, VRK1, TAF3, NUPR1, SLC35D1, ADAT3, PDZD4, LORICRIN,
MAN2A2, PYURF, RAD9B, TTLL2, U2SURP, MRPS5, GALNT10, ADAM2, MARCHF11, CHEK2, APC, PYCARD, PRPF19, ZNF559, PPP2R3A, WRNIP1, SPHK1, HSPH1, CAPN10, ZNF251, ACE2, BHLHA15, ZNF512, KLK8, TAL1,
SLK, VSIG4, RBMS2, ERAP2, ZNF324, SGSH, TIMM10B, PGGT1B, TBCD, GUCY2C, GALNT13, TBL1XR1, LCK, RPS6KC1, TET2, ZBTB21, EGR1, ALKBH8, SDC1, ST13, HUWE1, LRPPRC, MRPL57, SMAD9, NUP43,
CDK6, HOXD4, L3MBTL2, RAMP3, HNF4A, ARFGEF2, USP50, PRPF6, NEK9, KANSL3, NFX1, ZNF74, KPNA2, PFDN2, ZBTB39, RPL21, MMS22L, FOXF1, UGGT2, TBK1, TEC, CTIF, RRP36, CAMK1, UTP18,
B3GAT3, NOL11, HINFP, PPT1, GPC2, CTDSP1, BYSL, GPBP1, CSRNP1, ACIN1, FER, ZNF629, POLR2K, AOPEP, DNMT1, FOXI3, SERTAD3, ACVR2A, NEDD4, FBXL19, FOXI2, TRPT1, STT3A, ALG6, RELN,
ZNF367, APOBEC4, HYAL4, CNOT4, CNOT12, ZGLP1, RPUSD1, SNAI3, FEZF2, AFG3L2, TNFSF10, AMHR2, CDK15, RNF182, MAPKAPK5, SAP30L, NAA20, CREB3L2, COPS7A, RNASE3, TCF7L1, PHRF1, LTA4H, PRM1, PADI3,
NEUROD4, CCT3, TRAPPC12, CNMD, NCAN, SYCP1, GPATCH1, SBK3, KLF7, DAXX, PSMD7, TCEANC2, RNF19A, ULK2, ZKSCAN4, SIRT5, METTL21C, SPIN1, UBE2J1, ZNF581, ATAT1, PUS10, B3GNT1, SPRR1B, PDCD7,
CFD, UHRF1, MYOCD, HDAC8, RNF187, PRR13, ABTB1, SLC11A1, TRHDE, YY2, ZNF705G, ZRANB1, GMNC, INSR, NAA50, TERF2IP, LRSAM1, BCDIN3D, NAA11, MPHOSPH8, AREL1, ARL6IP4, STK40, CLK2, DPM3,
VPS4A, UNCX, LMF1, DEK, PPP4R2, TLR3, PPA2, ACE, USP28, CPVL, ZNF48, RNF7, PTBP3, NFKB1, ZNF500, TMPRSS2, ARSB, LCMT2, PAK3, UTP11, SETMAR, SF3B3, ZNF248, FOXO3, FOXG1,
IMMP2L, ZPR1, ZNF507, CD46, RNASEH1, SMG1, ZNF761, SPDEF, VEZF1, NEUROD2, ZNF577, CLCA2, OLIG3, TIMM50, TMPRSS7, RHBDL2, TBL3, NFIX, BCAN, REL, RGS12, PARPBP, HIPK2, ANAPC16, AEBP2,
SMAD2, UBXN1, FOXB1, RIPPLY3, CCT7, MAP3K21, TADA1, MSL1, SON, POLR1A, RBBP8, TSN, CCDC85B, AEN, PLPP1, USP14, BCL3, ZNF77, ZNF23, NOP10, ADAM30, FAP, ST3GAL5, GINS4, IRF7,
UBE2Q1, VRK3, ADAM21, PRDM12, ZGPAT, CHD9, RRM1, SH3RF2, CBLL2, UBR1, PAX6, MRPL52, SUPT6H, PDK1, FOXP1, WDR55, CCNF, NFKBIZ, ZBTB35, MBNL1, IL12RB2, TOMM40, ZSCAN9, KBTBD13, TNIP1,
MET, NAA10, CDKL2, ETS1, CBX8, TRABD2B, SOX10, SIM2, NEXMIF, SRPK2, GRB2, PIGL, USP19, HS3ST5, GBGT1, CHD1, TGM2, BCAS3, INO80C, ZNF625, PGM1, STKLD1, HOXB6, IGF1R, DSEL,
HOXC6, NRF1, PTPN22, B3GNT9, POT1, UBE2D1, TXNL4A, FAF1, ZBTB7A, HIC1, SRRM1, SS18, UBA5, POLK, CNOT10, CASP12, LCAT, CDK1, TAL2, NACC1, CLN3, A1CF, ZNF532, ZFP36L2, ROR2,
IL16, PRPF18, NTRK2, DLL4, ALX4, POLI, TYW3, MEP1B, FOXB2, JUNB, DUSP5, UTP23, BLMH, PADI6, TRMT10A, MRPS21, POLR3G, CDH1, ZSCAN5A, RPS6KL1, LHX3, NAB1, ZNF865, MSRA, CALCR,
TLK2, DAPK2, PTPDC1, TLE1, CAB39, NFE4, PPP1R12A, UBD, MED21, NDEL1, FKBP7, AVP, EIF4B, TRIM8, ADIRF, MRPL20, ST6GALNAC6, MRPS17, UBE2F, LMO2, CHST3, PRKCD, PSMD12, USP20, ZNF705A,
HSF5, HSP90AA1, GATAD2B, KLK10, INTS4, BAK1, ADAMTS20, SMAD7, EPHA5, TRIP12, FOXD4L3, GEN1, PELI3, BMPR1B, PTPN13, RRP9, MUM1, TAOK2, NOL3, ZNF574, PARN, ZNF415, INO80, RYBP, MARS1,
MAP3K5, FKBP1A, ZNF208, PSEN2, RAB12, CDCA7L, HYAL3, SOX7, ID1, SLC35B2, DPY19L1, TFEB, ZBTB40, INTS12, APOBEC3F, POLR1E, ACD, RBFOX2, TOM1L1, TUBA4A, HOXA1, E2F4, HELLS, JDP2, PSMB2,
VOPP1, CDK9, MRPL47, CHPF, EEF1B2, AIFM1, SHPRH, CXCR1, GRPEL2, TRIM5, ZNF408, CRTC1, ZNF132, PRSS27, ALYREF, MESD, ZNF644, NOLC1, EID2, STYX, TUBB3, SMYD3, MRPL14, GLIS3, GTF2IRD2,
PPP2R5C, RPL4, VAPA, ITPKA, GALNT8, ZIK1, PGPEP1, P4HB, MRPS27, RBFOX1, FUBP3, ZNF667, RNF8, NCSTN, ZCRB1, HELB, DNAJC22, TDP1, MSH2, APOM, WASL, RABGEF1, MOK, RNPEPL1, FGFR2,
HEATR1, NAE1, VPS4B, RNASE8, TXK, POU2F2, RNF6, CEBPZ, PARP1, HNRNPK, FANCC, EYA4, ZNF75D, MRM1, AGBL3, GGT5, CASK, LMTK2, PSMF1, HDAC5, CREBZF, RSRC1, MUCL1, BACE2, NOP58,
GAL3ST3, ZNF215, DDX51, APOC1, HNRNPD, KHDRBS3, OVCH1, SOX4, ARFGAP1, THAP7, MEPCE, TRIM32, ZNF32, ELK4, CLK3, ZSCAN20, MBNL2, MED12, ABI3, RAMP1, ELF2, POLE3, FCN3, ZNF286A, TLL2,
RAD23A, COG3, RFXANK, EID1, PAX8, PTPN5, PCMTD1, MBD2, F8, IL10, HOXA10, CTSL, EIF4G1, BACH1, ZNF256, SMURF2, ZNF883, RAD51B, TMPRSS11E, PINK1, JMJD1C, IKZF4, PLAU, HDGFL2, CASZ1,
RHNO1, BCL11A, PJA1, U2AF1L4, PFDN4, FOXR1, MEOX2, MASTL, SSRP1, VGLL2, ASB5, CDC25B, PPIL1, CWC15, IL19, CNOT7, CSK, MCM6, MXI1, MTM1, METTL16, CDK5, TCOF1, B3GAT2, NGF,
FADD, HNRNPF, POU3F2, ZNF302, IGF2, PIAS1, PDCD6IP, CTSS, HSPG2, ZNF708, ZNF654, ZMYM2, DESI2, RBMY1B, MZF1, PPIE, NOTCH3, TMX3, DCAF15, MCM7, EGLN2, SP4, BIRC6, LMLN, NPRL2,
RACK1, ADM2, MTIF3, DDX54, MEF2D, RET, CSTF1, TSHZ2, CAMTA2, CCL11, BCL6, ZNF343, ADAMTS12, ZNF623, NANS, ETF1, SPO11, PKD1, C1GALT1C1, RAD9A, DBR1, ANAPC7, ZNF180, HECW2, NLRP12,
USP24, CDK4, ARID3B, WDR4, HSPA4L, ZNF441, PPP1CA, THOC6, ZNF214, CUX1, MERTK, SHOX, HNRNPLL, PPM1A, PPM1D, PCYOX1, ZNF12, ATXN3, EXT1, LMO4, SMC3, DUSP13B, RTRAF, ITIH4, HSPA2,
PSMC4, PIWIL2, ASRGL1, POLR2I, PNKP, KLK11, TIMM8B, LBX2, TRIP11, ZIC1, MAGT1, MOV10L1, EIF3A, EIF3B, THOP1, MGAT5B, NFATC3, ZNF689, FOXN2, METTL18, TPST1, WEE2, GMPPA, SEH1L, ZBTB34,
EYA1, FKBP3, ZNF789, DNASE1L3, SERTAD2, RAB7A, ART4, MTERF3, UBOX5, DNMT3L, PAK1, ZDHHC14, RNASE6, ERCC6L2, SALL4, FLT1, SORL1, KDM3A, ZNF480, ZNF683, GZMH, MRPL46, BDP1, DCAF5, ZNF200,
ZBTB6, MRPS18C, PPP1R1B, C8B, RPL18, LIG1, DGUOK, FOXD1, UBE2C, ST6GALNAC2, KLF17, TRIM22, ATP6AP2, ST8SIA2, ZNF438, MRPS30, TRRAP, YBX1, DDX23, POLR2D, RPS27L, ZSCAN25, FICD, ESRP1, CLU,
CLPX, CTCF, RPS6KA3, BMAL2, PGM3, UEVLD, ZNF99, ORC4, MSH4, USP6, DUSP9, IKBKG, UBXN11, CLOCK, EEFSEC, ERN2, BTRC, DARS1, NRBP2, HYAL2, ZNF117, RFWD3, ELF5, EIF2S1, TCF19,
CCNC, ZBTB26, TIMM17B, HACE1, PRDM5, SYK, ETV6, GTF3C6, MRPS34, WNT5A, SREK1, BRSK1, KLK3, SPCS2, TRPM4, PQBP1, MGAT4A, FBXO25, MRC2, TSR3, LONRF3, PSMD11, LAP3, RNF149, MYBL1,
THRB, CAMKV, NUSAP1, RPS6KB1, DUSP26, TNIK, FBXW9, TERF2, EIF2B3, DPP8, NKX2-1, ANG, WDR77, HIP1, D2HGDH, PSMB4, MGAT1, GP1BB, UPF3B, HDAC10, ASB4, BIRC5, DHX33, PLK5, TMPRSS4,
ZNF750, ZNF528, SRP14, ASB10, TARS2, ING4, BHLHA9, TRPC4AP, BCL2L13, RNF114, TSC22D4, PROC, MTA1, UCHL5, CAMKMT, PSMD10, MST1R, ZNF517, CCDC126, DUS4L, PRAG1, ZNF791, GTPBP3, DTD2, SFPQ,
EZH1, LSM5, ZFP36L1, TOP2B, USP22, GCM1, POLQ, PRSS21, DCP1A, TTF1, TCP1, TRMT6, CTR9, PKN3, SENP5, SSX7, TAF5, TUBB2B, DTL, QSOX1, ADAMTS13, VCP, ZNF45, CLCA1, UBE2NL,
ZNF580, RPAP1, EFEMP1, PTPN14, STAMBP, TOPBP1, NFXL1, TCEAL5, PRSS41, GCN1, RPS15A, ZNF304, TRAK2, CHERP, TNK2, ZBTB33, RNASEK, FAAP100, GZMM, RAD21L1, DHX36, TNFAIP1, PRKAA1, ARID4B, ZC3HC1,
CHST11, RNF13, TSSK4, BCKDK, STAB2, CIITA, THOC7, ADPRHL1, TLR7, ORC6, MNAT1, ECD, RXYLT1, NAT8, CLPP, IRX5, BICD1, TINAG, CAPNS2, KLHL8, MRPL17, NHEJ1, LIN9, LMTK3, CELA3A,
CSRNP2, SHC1, NEURL3, SAMM50, ZBTB20, CCT5, TTC1, PRKDC, TAF1A, OTUD1, ZSCAN1, PLAGL1, RBM6, BUD31, PRKCB, PROZ, RPL34, UPF2, CIRSR, ZNF490, XRCC2, TCF7L2, CHI3L2, ZDHHC2, FANCF,
ZNF134, HES4, B3GNT8, ZKSCAN2, APOL2, ZFP41, INTS9, UCHL3, STK17B, DIS3, NUB1, CHID1, TCF3, NBAS, HS6ST3, TCERG1, HGF, PMPCB, MTMR7, FSTL3, PSMA1, MAPKAPK2, RPN2, ADAMTS3, DCAF11,
XPO5, ADAMTS18, WDR74, COL13A1, PGC, MRPS18B, CCNB1IP1, KARS1, ZNF655, CAVIN1, N4BP2, RABGGTA, NCOA6, GNMT, PPP1R3A, PWP1, ZNF775, SPIC, MPI, MVD, NUP160, SSU72, SALL1, PTK7, SRP54,
ZSCAN26, APBB1, KAT2B, HYOU1, MGAT4B, SARS2, SP5, FCF1, DUS1L, ADAM29, NFE2L1, GPS1, GALNT18, MYH9, PTPRD, ZNF536, PAWR, SRPRA, PHKG1, PSMB7, MESP1, FKBP6, TAF1B, TATDN1, TOPORS,
PGM2L1, HERC6, IL17F, ZBTB16, ANAPC4, PTPRA, GABPB1, MEF2C, NUP133, PRSS55, PRKCQ, NARS1, UPF1, SPCS3, LDLR, XPA, ZNF354A, RAB31, TBPL1, B4GALT6, NAA15, ZMPSTE24, HGSNAT, DUSP12, PARK7,
KDM4D, SMC6, E2F8, ZNF770, FBXO30, SLTM, SMARCAL1, DTX4, ADAMTS15, DR1, DHX9, ASPHD2, MYT1L, ZNF692, CASP14, ARX, WBP11, UBA2, ZNF142, NOP2, PHF1, DKC1, POLA2, CAT, KY,
DIDO1, ARSJ, ZNF300, DNM2, AGBL2, HSPA9, EDA, PITRM1, ERCC8, TDG, NEK2, STYXL2, SSX3, FBXO22, OTUD7A, DHX40, POLD2, PAIP1, RPS4Y1, B3GAT1, ADAM17, WFDC2, HDGF, OPN4, HMGB1,
MIER1, MRPS18A, HOXC13, SOX14, CPSF3, ZNF777, IRF5, EIF5AL1, HSP90AB1, RPL5, ST8SIA4, PDK3, DNASE1L2, TSPAN14, KDM5B, NDN, ARSD, PPIC, PTCH1, MAP3K13, LGALS3, RBM23, VGLL1, TGS1, ZNF10,
HAS1, EXO1, BAG1, TUSC3, USP32, INTS10, TRIM56, E2F2, GBX2, NKTR, SYMPK, PDK2, NPAT, CDKN1B, ZBTB18, RNASEH2A, OTUD3, STAT4, DRAP1, ATXN7, SUZ12, NUS1, IP6K3, RFC5, ZNF486,
FBXO24, PRSS1, POU6F1, PAF1, CBL, ACVR1C, RNF128, TCF15, ZNF600, POMT2, PGAP2, DNAJC6, TOP2A, HOXB2, ATG4D, B4GALT7, ANAPC10, KDM1B, MEAF6, CRYAB, NAB2, MAN1A2, DCTN1, TMEM129, ZNF594,
PPM1L, ZNF718, PTPRB, BMP2K, ALS2, KLHL42, INS, EIF2S3, ATOH8, ZNF585A, BLK, MAMSTR, TRAF6, CSNK1G3, SETDB2, ZNF740, KSR2, ERLIN1, EEF1G, JMY, C5AR1, TMEM67, GTF2H4, EPO, PPIL4,
SCPEP1, ERO1B, TOMM5, PIK3CA, SMARCD3, STK38L, DUSP22, DNAJA3, EIF2S2, HERC4, DMC1, ZNF266, USP42, STRADA, ZNF562, LARGE2, SOX5, MRPS22, SCAND3, GALNTL5, IRF3, SLC30A8, EEF2, MAPK6, ATF6,
EXOSC5, NRG1, TTBK2, PAX7, BAG3, FASTKD4, WDR36, ZNF519, ADH5, ZNF25, ALKBH1, CTSD, ZNF772, APOBEC3G, NR4A1, VIRMA, GRK5, YTHDC2, RXRG, EDEM1, CRY1, XPO1, TRMT61B, SPOCK2, TOX2,
CYP11A1, AXL, PML, FLII, FASTKD3, ST3GAL2, PCMT1, ADAMTS14, TXNDC2, ESS2, RPS6KB2, TRIM71, RPS16, USP29, ZDHHC23, SREBF2, MED6, XIAP, SUB1, CHCHD1, MED8, KLF16, RHOXF1, RPL10A, SFSWAP,
TSSK6, CCN2, NUP62, COPS3, ZNF493, CDKL5, ILF2, IRF2, CCT6A, TTL, PABPN1, ASCC2, ZNF716, ZRANB3, PLOD2, THOC2, GALNT2, YARS1, CBLL1, NFYA, RBCK1, CC2D1A, CCT8, SND1, SNCA,
CARS2, PTH, CCT6B, CEBPD, ZNF286B, TAF8, MMD, PDCL, MOS, WIPI1, CREB1, HESX1, MAF, POLE4, CDT1, DENND4A, ADRB1, RBM5, CHST12, FOXE1, PSMD8, LARS1, CLK4, ECPAS, RNF126,
FOXA1, ZNF233, ZNF510, NSUN4, UBR3, NFIB, RXRA, PPP1R3B, NAF1, USP1, PPIL2, FGR, MBD3L3, GHRL, EOGT, RPL38, XRN2, RPL6, KLHL9, PTPN18, TUBA1A, ZNF491, B4GALT5, KRT1, RHBDD1,
ALK, MRM2, RPL30, ZRANB2, CAPN12, GALNT7, PDXP, HBP1, NEK5, BCLAF1, OTP, NR1H3, ZNF345, GTF2F2, LILRB1, IDUA, PPM1M, NUDT1, IARS2, CASP7, CDK7, THOC3, APOBEC2, PSMA5, TUT1,
COL4A6, SBK1, NRIP2, MELK, RPLP1, SSH3, OTUD6A, IRF1, DGCR8, TXNIP, SUMF1, SNAPC3, GDF6, TP53, DUSP6, FGFR1, MRPL51, EPAS1, HGFAC, CHURC1-FNTB, PTEN, ELL, GLIS1, ST6GAL1, SOX9,
GRHL1, USP10, SCAF11, PELO, BAZ1B, USP36, BARX1, ZIC3, TRMT13, KMT2B, MMP24, NOS2, PSMD1, SSR3, ZNF816, CTSK, SP9, TFAP2D, PAX9, SNRPD3, VCAN, ZNF423, PLA2G7, STK36, BBX,
APOA5, PHOX2A, GUCY2F, PXDNL, BRAP, RBMY1D, MMP19, ZNF219, HMG20B, FOXM1, PRPF31, SRSF11, PRPF3, POU3F4, SWAP70, TSEN54, RBX1, PKNOX1, KLHL7, CDC27, FOXO4, SMAD1, TIMM17A, TGIF2LY, MACROD1,
MBIP, CGGBP1, VGLL4, LAT, CELA2A, GAPDH, SELENOS, TFAP2E, MAP3K12, MAX, ZNF107, EP400, CDC5L, SCARB1, DTX2, RPAP2, TBX2, FIGLA, TRIML2, APAF1, PGP, HSPA5, BOP1, SETD6, UBE2M,
KAT14, ZNF75A, ATRIP, B3GALT4, CCL3, NMT2, MTPAP, SIX1, TRIM69, POLR3GL, MUC4, PPARGC1B, ZMAT5, MKX, GYS1, CFAP20, SFR1, USP4, FOXS1, TRIM11, TNIP2, NCAPG, B3GALT5, OVOL3, UBE2I,
ZNF446, RCOR3, UBA7, ERP44, TP53RK, IMP3, OTUB2, CSNK2A3, BHLHE40, TIE1, RPL22, UTP14A, FANCB, STK17A, TEP1, ZIM3, MAPK3, IRF8, UBE2G2, PIGW, RUVBL2, STT3B, MGAT3, ESR2, IL33,
FES, TAF6, SPCS1, FOSB, DPF1, SOX13, DDR2, IL1RAP, TYW1, USP17L5, STAT3, DIMT1, CINP, PJA2, RPL39, PPP1R10, AP5S1, TNK1, MAP3K6, QPCTL, IL21, CALR3, ZNF707, ADAMTSL3, NABP1,
LYPLAL1, RARS1, GALNS, FUT9, VPS37A, TENT4B, CDC23, CDC7, H2AC25, RNASET2, COL15A1, AMBP, CAD, FTSJ1, TTLL1, TSR2, CUL9, GTF2H5, RPL36, HCK, ZDHHC6, ZNF79, USP18, COL3A1, ST3GAL1,
KLHDC3, WDR83, PLOD1, LDB1, HOXD1, OGT, ALX1, CTSF, RPS12, PSMD9, PPP4R1, ZFP1, FUT5, AASDHPPT, TTBK1, MED15, PDIA2, CMAS, ATN1, SSH2, ETV3L, GTF2H3, GLYCTK, TBX1, POLR3C,
ZNF138, ZNF140, GRM5, ERN1, UBP1, LRP1, NPR1, SEC61B, SETSIP, ZNF540, DYRK4, FBXW7, PTPN21, LCN1, SPIB, PHF6, ZNF620, SRPK1, DPP3, TFAM, SERTAD1, TRAPPC2, BRMS1L, HASPIN, MVP,
PPM1J, GNAS, GOSR2, DCAF16, PRMT5, MIB1, CDK5RAP1, MMP2, RALY, MAPK13, CHST6, TGFB1I1, SEC24B, USP2, ZFHX3, RCBTB1, XPNPEP2, AHR, JUN, SS18L1, ZNF91

Gene set: macromolecule metabolic process
The chemical reactions and pathways involving macromolecules, any molecule of high relative molecular mass, the structure of which essentially comprises the multiple repetition of units derived, actually or conceptually, from molecules of low relative molecular mass. (Gene Ontology, GO_0043170)
Link: http://amigo.geneontology.org/amigo/term/GO:0043170
